# Blepharoptosis

Organism: Homo sapiens
Source: Harmonizome dataset CTD Gene-Disease Associations
Set type: disease
Association: gene-disease associations by manual literature curation
Measurement: association by literature curation

An eye disease characterized by the drooping or falling of the upper or lower eyelid. (Human Disease Ontology, DOID_0060260)

Genes (23):
FOS, KCNH2, ABCB1, SLC22A2, CYP3A4, HTR2C, CASP3, SLC6A4, TNF, HTR2A, TH, CYP3A5, CYP2D6, BDNF, CAT, CYP1A2, BCL2, CRH, PRL, NPY, MAPK3, ACHE, MAPK1

Link: http://ctdbase.org/detail.go?type=disease&acc=MESH:D001763
